SaeR-1 iModulon
Staphylococcus aureus USA300, iModulonDB, dataset staph_precise165

Function: Virulence
Category: regulatory
Method: independent component analysis of an RNA expression compendium
Expression variance explained: 1.62%

Member genes:
- USA300HOU_RS01125: membrane protein [Function unknown]
- USA300HOU_RS01170: hypothetical protein
- USA300HOU_RS01175: coagulase
- lip2 (USA300HOU_RS01700): lipase [Function unknown]
- USA300HOU_RS01965: toxin
- USA300HOU_RS02180: hypothetical protein
- USA300HOU_RS02185: hypothetical protein
- USA300HOU_RS02190: hypothetical protein
- saeS (USA300HOU_RS03810): two-component sensor histidine kinase [Signal transduction mechanisms]
- saeR (USA300HOU_RS03815): DNA-binding response regulator [Signal transduction mechanisms]
- USA300HOU_RS03820: hypothetical protein [Function unknown]
- USA300HOU_RS03825: hypothetical protein [Function unknown]
- USA300HOU_RS04275: coagulase
- USA300HOU_RS04280: hypothetical protein
- nuC (USA300HOU_RS04290): thermonuclease [Replication, recombination and repair]
- USA300HOU_RS04500: hypothetical protein
- USA300HOU_RS05775: fibrinogen-binding protein
- USA300HOU_RS05785: FPRL1 inhibitory protein
- USA300HOU_RS05795: fibrinogen-binding protein
- USA300HOU_RS05800: fibrinogen-binding protein
- hlA (USA300HOU_RS05825): alpha-hemolysin [Post-translational modification, protein turnover, and chaperones]
- ilvA (USA300HOU_RS07355): serine/threonine dehydratase [Amino acid transport and metabolism]
- hlgB (USA300HOU_RS07650): gamma-hemolysin subunit A [Cell wall/membrane/envelope biogenesis]
- USA300HOU_RS09665: hypothetical protein
- USA300HOU_RS10520: MAP domain-containing protein
- USA300HOU_RS10525: MAP domain-containing protein
- hlB (USA300HOU_RS10530): hypothetical protein [Lipid transport and metabolism]
- USA300HOU_RS10550: hypothetical protein
- USA300HOU_RS10555: chemotaxis inhibitory protein
- hlgB (USA300HOU_RS10870): gamma-hemolysin subunit B [Cell wall/membrane/envelope biogenesis]
- hlgB (USA300HOU_RS10875): succinyl-diaminopimelate desuccinylase [Cell wall/membrane/envelope biogenesis]
- spA (USA300HOU_RS13085): immunoglobulin-binding protein sbi [Cell wall/membrane/envelope biogenesis]
- hlgB (USA300HOU_RS13095): gamma-hemolysin component A [Cell wall/membrane/envelope biogenesis]
- USA300HOU_RS13550: fibronectin-binding protein A [Function unknown]
- fnB (USA300HOU_RS13555): fibronectin-binding protein A [Function unknown]
